# positive regulation of phosphorylation

Organism: Canis lupus familiaris
Source: Gene Ontology annotations
Aspect: biological process
Evidence codes: IEA electronic annotation; ISS sequence or structural similarity; NAS non-traceable author statement

Any process that activates or increases the frequency, rate or extent of addition of phosphate groups to a molecule.

Genes annotated directly (2):
- MAPK14 (mitogen-activated protein kinase 14): involved in, NAS PMID:9688607
- WEE2 (WEE2 oocyte meiosis inhibiting kinase): involved in, IEA; ISS

Genes annotated directly: involved in, IEA (11):
- BTBD10 (BTB domain containing 10)
- DHX34 (DExH-box helicase 34)
- DSCAM (DS cell adhesion molecule)
- EGF (epidermal growth factor)
- EGFR (epidermal growth factor receptor)
- EREG (epiregulin)
- GLMN (glomulin, FKBP associated protein)
- KCTD20 (potassium channel tetramerization domain containing 20)
- MIF (macrophage migration inhibitory factor)
- RIPK1 (receptor interacting serine/threonine kinase 1)
- THBS1 (thrombospondin 1)

Further genes annotated to more specific terms (9):
DSTYK, FGF1, LEP, PDGFB, RAC1, RAPGEF2, RHOA, THPO, VEGFA

Identifier: GO:0042327
Synonyms: up regulation of phosphorylation; up-regulation of phosphorylation; upregulation of phosphorylation
Parent terms: is a regulation of phosphorylation; is a positive regulation of phosphate metabolic process
Regulates: positively regulates phosphorylation
Child terms with annotated genes: positive regulation of protein phosphorylation (8); positive regulation of kinase activity (6)
